Set: GLI1
Organism: Mus musculus
Source: Enrichr library JASPAR PWM Mouse 2025
Set type: genes with a predicted binding motif of a transcription factor near the promoter
Resource: https://jaspar.elixir.no/

Genes (2499):
4833439L19Rik, A4galt, Aadacl3, Aadacl4, Abca13, Abca9, Abcb6, Abcc10, Abcc5, Abcc9, Abcd2, Abcg1, Abcg5, Abhd14a, Abhd6, Ablim2, Acaa1a, Acadm, Acadsb, Acd, Ace, Ache, Acot1, Acot11, Acot12,
Acot9, Acr, Acsf2, Acsl4, Acsl6, Acss1, Acss3, Actl9, Actn4, Actr1b, Actrt3, Acvr1c, Adam15, Adam8, Adamts12, Adamts15, Adamts18, Adamtsl4, Adap1, Adap2, Adar, Adgra2, Adgra3, Adgrb1, Adgrf4,
Adgrg3, Adh7, Adi1, Adissp, Adra1d, Adrm1, Adss1, Aff2, Afmid, Agmo, Ago1, Agtr1a, Agxt, Aida, Aimp2, Ajm1, Akap1, Akna, Akr1b10, AKR7L, Akt1, Aldh18a1, Aldh1a1, Aldh1a2, Aldh1l1,
Aldh3b2, Aldh9a1, Alg10, Alg14, Alkbh3, Alkbh5, Alox12, Alpk3, ALPP, Alyref, Ambra1, Amdhd2, Amer1, Amer3, Amh, Amn, Ampd2, Amz1, Ang, Angpt2, Angpt4, Angptl6, Ank2, Ankrd11, Ankrd16,
Ankrd37, Ankrd39, Ankrd44, Anks6, Ano9, Anpep, Antkmt, Antxr2, Antxrl, Anxa3, Anxa5, Anxa6, Aopep, Ap1b1, Ap3b2, Ap3d1, Ap5b1, Ap5s1, Apaf1, Apbb3, Apcdd1, Apeh, Apex1, Apob, Apoe,
Apol7a, App, Araf, Arap1, Arf4, Arf5, Arfgap1, Arfgef2, Arhgap21, Arhgap22, Arhgap25, Arhgap39, Arhgap45, Arhgap8, Arhgap9, Arhgdia, Arhgdib, Arhgdig, Arhgef10l, Arhgef15, Arhgef25, Arhgef28, Ark2c, Arl14ep, Arl4a,
Arl6, Arl6ip1, Arl8a, Armh3, Arpc5, Arpp21, Arrdc4, Arrdc5, Arsi, Arsk, Arv1, Asb1, Asb16, Asb7, Ascc1, Ascl5, Asdurf, Asf1a, Aspdh, Astl, Atat1, Atg9b, Atp12a, Atp2b4, Atp2c2,
Atp5f1d, ATP5MGL, Atp6v0b, Atp6v0d1, Atp6v1c1, Atp7b, Atp8a1, Atp8a2, Atp8b1, Atp8b2, Atpaf2, Aunip, Aurkaip1, Auts2, Avpr1b, B3gat1, B3gat3, B3gnt3, B4galnt4, B4galt3, Bag2, Bahd1, Baiap2, Baiap2l2, Bbs1,
Bbx, Bcam, Bcas1, Bcl11b, Bcl2a1a, Bcl2l11, Bcl2l12, Bcl3, Becn1, Begain, Best3, Bex4, Bfsp2, Bglap, Bhlhe40, Bhmt2, Bicra, Bin2, Birc3, Blvrb, Bmpr2, Bnip5, BOD1L2, Bpnt1, Bpnt2,
Brcc3, Brd4, Brd8, Brdt, Brf2, Brsk1, Brwd1, Btbd7, Btk, Bud31, C1ql4, C1qtnf1, C1qtnf3, C1qtnf4, C1s1, C2cd4c, C3, C4a, C4bp, C5ar1, Cabcoco1, Cables2, Cabp2, Cabp4, Hpca,
Cacna1b, Cacna2d1, Cacng5, Cadm1, Cadm3, Cage1, Calhm1, Calm1, Calml4, CALML5, Camk1, Camk1d, Camk2a, Camkk2, Camsap1, Camta1, Capn11, Capn2, Capn9, Caprin1, Caprin2, Capstert, Cpb2, Carhsp1, Catsper4,
Catsperg2, Catsperq, Cbln3, Cbx3, Ccdc102a, Ccdc117, Ccdc124, Ccdc13, Ccdc141, Ccdc159, Ccdc171, Ccdc185, Ccdc187, Ccdc194, Ccdc200, Ccdc27, Ccdc30, Ccdc43, Ccdc71l, Ccdc85b, Ccdc87, Ccdc88b, Ccdc92b, Ccer2, Ccl2,
CCL21, Ccl27a, Ccm2, Ccn3, Ccnb1, Ccnjl, Ccnt1, Ccnt2, Ccs, CCT8L2, Cd160, Cd164l2, Cd2, Cd200, Cd200r1, Cd209a, Cd209b, Cd22, Cd300lf, Cd55, Cd79a, Cd9, Cd93, Cdc34, Cdc42bpg,
Cdc42ep2, Cdc42ep4, Cdc5l, Cdc73, Cdca8, Cdh15, Cdh17, Cdhr5, Cdip1, Cdk14, Cdk17, Cdk18, Cdk2ap1, Cdk4, Cdk5rap2, Cdk5rap3, Cdk6, Cdkn2aip, Cdkn2d, CEACAM21, Cela3a, Cemip, Cenatac, Cenpa, Cep15,
Cep295nl, Cep55, Cep72, Cept1, Cers1, Cers6, Ces1g, Cfap100, Cfap206, Cfap251, Cfap300, Cfap43, Cfap73, Cfap74, Cfap99, Chac1, Chchd4, Chct1, Chd1, Chd3, Chd6, CHD9NB, Chga, Chia1, Chmp2a,
Chn1, CHRFAM7A, Chrnb4, Chst10, Chst3, Chuk, Ciart, Cib3, Cidec, Cilk1, Cilp, Cilp2, Cimip2a, Cimip2b, Cimip2c, Cimip4, Cinp, Cish, Ckb, Cks2, Clasp1, Clcf1, Clcnka, Cldn12, Cldn17,
Cldn2, Cldn25, Cldn3, CLDN34, Clec2d, CLEC4C, Clec4g, Clic1, Clmn, Cln8, Clpp, Clpsl2, Clptm1, Clstn1, Clybl, Cmc4, Cmtm1, Cmtm8, Cnga1, Cngb1, Cnmd, Cnnm2, Cnot1, Cnot6, Cntfr,
Cobl, Cog1, Col16a1, Col1a1, Col25a1, Col4a3, Col4a4, Col6a1, Col6a3, Col6a5, Col6a6, Col8a2, Colec11, Commd5, Comt, Copa, Coq8a, Cort, Cox5b, Cox6b2, Cox7a2, Coxfa4, Coxfa4l2, Cpap, Cpe,
Cpeb1, Cpne2, Cpsf2, Cpsf4l, Cpt1b, Cpt2, Cpxm1, Cracr2a, Crh, Crhr2, Cripto, Crnn, Crtc1, Crtc3, Crx, Cryab, Crybb3, Cryga, Cryl1, Cryzl1, Csnk2b, Csrp1, Csta1, Cstb, CTAG1B,
Ctbp1, Ctdnep1, Ctdp1, Ctdspl, Ctrl, Ctsd, Cttnbp2, Ctxn1, Cwf19l1, Cxadr, Cxcl12, Cxcl14, Cxcl3, Cxcr4, Cyb5r1, Cyp1a1, Cyp1a2, CYP21A2, Cyp27b1, Cyp2r1, CYP3A5, CYP4F12, Cyp4f18, CYP4F2, CYP4F8,
Cyp51, Czib, D630045J12Rik, Dab2ip, Dagla, Daglb, Dand5, Dapp1, Dazl, Dbx2, Dcaf15, Dcaf6, Dcbld1, Ddr1, Ddr2, Ddx18, Ddx25, Ddx4, Ddx50, Ddx56, Ddx59, Dedd2, Defa6, DEFB105B, DEFB119,
DEFB124, DEFB128, DEFB132, Defb36, Degs1, Dennd1a, Dennd2c, Dennd4b, Dennd5a, Depdc1a, Depdc7, Depp1, Derl2, Deup1, DGCR6L, Dgka, Dgkg, Dhcr24, Dhrs7c, Dhx9, Dido1, Dipk1a, Dkk2, Dkk3, Dlx3,
Dmac2l, Dmap1, Dmbx1, Dmgdh, Dmrt1, Dmtf1, Dmxl2, Dnaaf4, Dnaaf5, Dnaaf6, DNAH7, Dnaja2, Dnaja3, Dnaja4, Dnajb1, Dnajb12, Dnajb8, Dnajc11, Dnajc14, Dnajc5, Dnajc5b, Dnase2a, Dnpep, Dock11, Dop1b,
Dpep1, Dpep2, Dpp4, Dpy19l3, Dram2, Draxin, Drc12, Drd1, Drosha, Dsc3, Dscam, Dsg1a, Dsg2, Dtd1, Dtna, Dtx3, Dtymk, Dus1l, Dus2, Dusp11, Dusp12, Dusp7, Dusp9, Dynll1, Dynlrb1,
DYNLT1, Dyrk2, Ear3, Ebf4, Ece1, Echdc2, Echs1, Eci2, Ect2l, Eda, Eef1akmt1, Eef1b2, Eef2, Efcab10, Efemp1, Efemp2, Efna4, Efnb3, Efs, Egfl6, Egr2, Egr4, Ehmt1, Eif1ad, Eif1ax,
EIF2S3B, Eif4a3, Eif4enif1, Elf5, Ell2, Elmo1, Emp3, Endou, Eng, Eno1, Eno3, Entpd3, Entpd4, Entrep1, Entrep3, Ep400, Hlf, Epb41, Epb41l5, Epb42, Epha4, Ephb2, Ephb4, Ephx1, Eppin,
Erbb2, Erbb3, Erc2, Erfl, Erh, Erln, Esf1, Espl1, Esrp1, Esrp2, Esrra, Ess2, Etf1, Ethe1, Ets1, Evc, Evi5, Ext2, Extl2, Extl3, Ezh1, F12, F2r, F2rl1, Fa2h,
Fabp2, Fabp5, Fads6, Fah, Faim, Fam110d, Fam111a, Fam114a1, Fam163a, Fam167a, Fam174b, Fam178b, Fam20b, Fam229a, Fam234a, FAM236B, FAM25G, Fam53c, Fam89a, Fam8a1, FAM90A19, Fam98c, FAM9B, Fan1, Fancg,
Fank1, Farp2, Fasn, Fate1, Fbh1, Fbn2, Fbxl15, Fbxl8, Fbxo2, Fbxo24, Fbxo31, Fbxo36, Fbxo40, Fbxo44, Fbxo9, Fbxw20, Fcer1g, FCGR2C, Fdx2, Fen1, Fermt1, Ferry3, Fes, Ffar4, Fgd4,
Fgd6, Fgf1, Fgf3, Fgfr3, Fhip2b, Fhl2, Fig4, Fiz1, Fkbp11, Fkbp1b, Fkbp2, Flii, Flna, Flrt3, Flt1, Flt3l, Folr2, Fos, Foxd3, Foxj1, Foxn1, Foxn4, Fpr2, Frem1, Fsd1,
Fst, Ftcd, FTL, Fundc2, Fuom, Fut4, Fxyd1, Fxyd3, Fyco1, Fzd10, G6pc2, Gabrg2, Gadd45a, Galnt14, Galnt18, Galp, Galr2, Gapdhs, Gar1, Garem1, Garem2, Gas6, Gata2, Gata4, Gatad1,
Gatad2b, Gbp2, Gbp6, Gcdh, Gcnt1, Gdf10, Gdnf, Gdpd1, Gemin5, Gfer, Gfod1, Gfra1, Gga2, Ggnbp2, Ghitm, Ghsr, Gimap5, Gins2, Gjb2, Gjc2, Gjd3, Glb1l, Gli1, Glmn, Glra1,
Gls2, Glt8d1, Glyat, Glyctk, Gmcl1, Gmeb2, Gmfg, Gmnn, Gmppa, Gnai1, Gnb1, Gne, Gng10, Gng13, Gng2, Gnpda1, Golga4, Golga7, Golm1, Golm2, Gon7, Got1l1, Gpatch1, Gpbar1, Gpnmb,
Gpr139, Gpr146, Gpr161, Gpr3, Gprin1, Gprin2, Gpx4, Greb1, Greb1l, Grifin, Grik5, Grin2a, Grina, Grk6, Grm2, Grm7, Grm8, Grpel1, Gsc2, Gsdma, Gsdmc, Gsk3a, Gspt1, Gstm1, Gstm3,
Gstp1, Gsx1, GTF2H2C, Gtf2i, Gtf2ird1, Gtf3c3, Gtf3c5, Gtpbp4, Gtpbp6, GUCA1ANB-GUCA1A, Guca1b, Gucy1a1, Guk1, Gzmb, H2al3, H2az2, H2bc1, H3-4, H4C15, Haao, Hamp, Hapln3, Haus7, Haus8, Hax1,
HBA2, Hbegf, Hbp1, Hc, HCAR3, Hcrtr1, Hdac1, Hdac10, Hdac6, Hdlbp, Heca, Hecw1, Hecw2, Helz2, Hes3, Hes7, Hexd, Hey2, Heyl, Hgsnat, Hhatl, Higd1a, Hkdc1, HLA-DOA, Hmbox1,
Hmcn2, Hmga1, Hmx2, Hnf1a, Hnrnpa0, Hnrnpc, Hnrnpk, Hnrnpul2, Homer2, Homer3, Hoxb13, Hoxb2, Hoxd8, Hpcal4, Hpn, Hps1, Hpx, Hs6st1, Hsd11b2, Hsd17b12, Hsd17b8, Hsd3b1, Hsf1, Hsf4, Hsp90ab1,
Hsp90b1, Hspa13, Hspb2, Hspb6, Hspbp1, Hspe1, Hsph1, Htr1f, Htr3a, Htr3b, Htr7, Htra4, Hyal2, Iba57, Ica1, Icam1, Idi2, Idua, Ifi30, Ifit1bl2, Ifna7, Ifngr1, Ifngr2, Ifnl2, Ift22,
Ift70b, Igf1, Igf2, Igfals, Igfbp1, Igfbp6, Igflr1, Il11, Il17rc, Il2rb, Il6ra, Il6st, Il7, Il9r, Ildr2, Ilk, Inafm1, Ing1, Inha, Inhca, Inmt, Inpp5j, Insl3, Ints9, Ip6k3,
Ipo13, Iqcc, Iqcf1, Irak1bp1, Irgm1, ISOC2, Isyna1, Itga4, Itgax, Itgb1, Itgb2, Itgb8, Itih3, Itpk1, Itprip, Jagn1, Jam3, Jhy, Jkamp, Jph2, Jph3, Jpt1, Jrk, Jsrp1, Jtb,
Kank2, Kansl1l, Kansl3, Kantr, Kat14, Kat2b, Kat7, Katnal2, Kbtbd11, Kbtbd13, Kbtbd2, Kcna1, Kcna3, Kcnc3, Kcne3, Kcne4, Kcnh6, Kcnip1, Kcnip2, Kcnj14, Kcnj6, Kcnk7, Kcnmb3, Kcnn1, Kcnq2,
Kcnv1, Kcp, Kctd10, Kctd11, Kctd21, Kctd7, Kdelr3, Kdm1b, Kdm6a, Kdsr, Keap1, Khnyn, KIAA0040, Kif12, Kif17, Kif20a, Kif20b, Kif5a, Kif7, Kif9, Kl, Klc3, Klf1, Klf12, Klf16,
Klf17, Klf18, Klhdc4, Klhdc8a, Klhdc8b, Klhdc9, Klhl1, Klhl17, Klhl30, Klhl35, Klhl38, Klk1, Klrb1, Klrc1, Kng1, Kptn, Krabd3, Kri1, Krr1, Krt14, Krt16, Krt24, KRT6C, Krt79, Krt80,
Krt84, KRTAP10-11, KRTAP13-3, Krtap4-1, KRTAP4-3, KRTAP4-5, KRTAP5-11, Krtap5-2, Ksr2, L2hgdh, L3hypdh, Lama1, Lama5, Lamb1, Lamp1, Layn, Lcat, Lcn12, Lcn8, Lct, Ldah, Ldhb, Ldhd, Ldlrad3, Ldoc1,
Lefty1, Lelp1, Leng9, Leprot, Letmd1, LGALS14, Lgals3, Lgalsl, Lgi2, Lgi4, Lgmn, Lhcgr, Lhx2, Liat1, LILRB5, Lin28b, Lin37, Lin7c, Lingo3, Lmbr1, Lmbr1l, Lmf1, Lmf2, Lmntd1, Lmo1,
Lmo7, Lmod1, Lnx1, LOC102724428, LOC107987479, LOC112694756, LOC124905743, Lonp1, Lonrf2, Loxhd1, Lpar1, Lpar5, Lpin3, Lpp, Lratd1, Lrch4, Lrcol1, Lrfn4, Lrig1, Lrpprc, Lrrc14, Lrrc25, Lrrc3, Lrrc74b, Lrrfip1,
Lrrk1, Lrrn2, Lsm12, Lsm2, Ltc4s, Ltf, Ltn1, Ly6d, Ly6e, Ly6h, LY6S, LY75-CD302, Ly86, Lyg2, Lynx1, Lypd1, Lypd6b, Lypla2, Lysmd2, Lzic, Lzts3, Macir, Mad2l2, Mafg, Magea10,
Mageb2, Mageb6-ps, Man2a2, Manea, Map2k5, Map3k14, Map3k7, Map3k9, Map7d3, Mapk10, Mapk7, Mapk8, Mapk8ip1, Mapkapk3, Marchf9, Marcks, Mast2, Mat1a, Matk, Mb21d2, Mbd5, Mblac1, Mblac2, Mboat2, Mbtps2,
Mc1r, Mcfd2, Mcm3ap, Mcm4, Mcm6, Mcrip1, Mcub, Mdga1, Mdk, Mea1, Med11, Med16, Med17, Med30, Med31, Medag, Megf6, Megf9, Mei4, Meltf, Memo1, Meox1, Metap1, Mettl17, Mettl26,
Mex3c, Mfhas1, Mfsd12, Mgat4b, Mgst2, Micall2, Micos13, Mid2, Mier2, Mif4gd, Mims1, Mipep, Mis12, Mis18a, Misp, Mki67, Mkrn2os, Mlec, Mlkl, Mllt6, Mmel1, Mmp12, Mmp13, Mmp14, Mmp16,
Mmp28, Mmrn2, Mob2, Mocos, Mocs1, Mocs2, Mogat2, MORC2, Morf4l1, Morn3, Mospd1, Mospd3, Mpc2, Mphosph10, Mpp2, Mpz, Mrgbp, Mrgprx1, Mrm1, Mroh2b, Mrpl12, Mrpl23, Mrpl32, Mrpl38, Mrpl40,
Mrpl55, Mrpl57, Mrps11, Mrps26, Mrps34, Mms19, Ms4a1, Ms4a3, MS4A6A, Msantd5, Msmo1, Mst1r, Mta1, Mtarc1, Mtcl1, Mtcl2, Mtdh, Mtfp1, Mtif2, Mtnr1a, Mtpn, Mtres1, Mtrf1l, Muc5ac, Muc6,
Mucl3, Mx1, Mxd1, Mycbp2, Mycbpap, Mycn, Myh11, Myh14, Myh6, Myl2, Myl3, Myl9, Mylk2, Myo15b, Myo18b, Myo1a, Myo1b, Myo1e, Myo1d, Myo3b, Myo9b, Mypop, N4bp1, N4bp2l2, Naaa,
Naaladl1, Nabp2, Nacc2, Nanos2, Nanos3, Nans, Napsa, Nars2, Natd1, Ncaph2, Nck1, Ncoa6, Ncor1, Ncs1, Ndrg2, Ndufaf2, Ndufaf5, Ndufaf8, Ndufb11, Ndufb8, Ndufs1, Ndufs8, Ndufv3, Nectin2, Nek3,
Nelfb, Nell1, Nell2, Nemf, Neurl1b, Neurl2, Nfam1, Nfe2l1, Nfilz, Nfya, Ngf, Nhej1, Nherf2, Nhlrc4, Niban3, Nipa1, Nkd1, Nkd2, Nkiras2, Nkx2-1, Nkx6-3, Nlgn1, Nlrc3, Nlrc4, Nlrp1a,
Nlrp2, Nlrp3, Nlrp4e, Nme2, Nmnat1, Nmur1, Nmur2, Nob1, Arc, Nol3, Nol4l, Nopchap1, Notch1, Npas1, Nphp3, Nphs1, Nppa, Nppc, Npsr1, Npw, NPY4R2, Nr2f1, Nrarp, Nrbp2, Nrcam, Nrip3,
Nsd2, Nsf, Nsmaf, Nsun3, Nt5c, Nt5dc2, Ntaq1, Ntn3, Ntn5, Ntrk3, Nubp2, Nudt12, Nudt15, Nudt16, Nudt18, Nudt21, Nuf2, Numb, Numbl, Nup107, Nup160, Nup54, Oard1, Oas1b, Oat,
Obscn, Obsl1, Ogfod1, Ogfr, Olfm2, Olig2, Onecut3, Optc, Optn, Or10a2, Or10a3, Or10a4, OR10AG1, Or10g3, Or10g9, Or10q1, Or10x1, OR14A2, OR14C36, Or2a14, Or2ag2, OR2AJ1, Or2l13, OR2T5, Or2y1,
OR4A16, Or4b1, Or4c15, OR4C6, Or4d1, Or4d10, Or4d2, OR4X2, OR51C1, Or51e1, Or51e2, Or51m1, Or51q1, Or52a5, Or52k2, Or56a4, Or5b3, Or5m3, OR5P2, OR7A17, OR7E24, OR7G2, Or8b12, OR8G5, Or8k3,
Or9i1, Orai2, Ormdl1, Osbp2, Osgep, Otog, Otol1, Ovol1, Oxt, Oxtr, P2rx5, P2ry1, P2ry4, P4hb, Pabpc1l2b, Pabpn1l, Pacs1, Padi2, Padi4, Pafah1b1, Pafah1b3, Pagr1a, Pald1, Palm, Pam16,
Paqr4, Paqr5, Pard6a, Parp10, Parp14, Pbx4, Pcbp3, Pcbp4, Pccb, PCDH11Y, Pcdh20, Pcdh8, Pcdha10, Pcdhb16, Pcdhga9, Pcgf5, Pcif1, Pck1, Pcna, Pcnx2, Pcp4l1, Pcsk4, Pcyox1, Pdap1, Pdcd2l,
Pdcd7, Pdcl2, Pde1b, Pde4c, Pde4dip, Pde6h, Pde8b, Pdgfd, Pdha1, Pdia2, Pdia5, Pdilt, Pdk2, Pdlim4, Pdlim7, Pdrg1, Pdxk, Pdzd2, Pdzd4, Pdzk1, Pdzrn3, Peak1, Pebp1, Pemt, Per3,
Percc1, Pet117, Pex12, Pex5, Pfkfb4, Pfkp, Pfn3, Pgap3, Pgghg, Pgm2, Pgm5, Pgrmc2, Phactr2, Phf11, Phf12, Phf14, Phyhd1, Pi15, Pi4ka, Pidd1, Pigl, Pigq, Pigu, Pik3ap1, Pik3c3,
Pik3r6, Pikfyve, Pip4k2b, Pip5kl1, Pisd, Pitpnb, Pitpnm1, Pitrm1, Pitx2, Pitx3, Piwil2, Piwil4, Pkd1l2, Pkp1, Pla2g1b, Pla2g2c, Pla2g2f, Pla2g5, Pla2g6, Plagl1, Plcd1, Plcxd1, Plekhg6, Plekhj1, Plet1,
Plin1, Plin4, Plk4, Plp2, Plpbp, Plppr3, Plxnb2, Pmepa1, Pmfbp1, Pms1, Pms2, Pnck, Pnkd, Pnliprp2, PNMA6F, Pnma8a, Pnoc, Podxl, Pogk, Polg2, Polr2e, Pom121, Pop5, Potefam1, Pou2af1,
Pou3f1, Pou5f1, Pou6f1, Ppfia1, Ppfibp1, Ppib, Ppip5k1, Ppl, Ppm1h, Ppp1r12b, Ppp1r15b, Ppp1r1b, PPP1R2B, Ppp1r9b, Ppp2ca, Ppp3ca, Ppp5c, Ppp6r3, Ppy, PRAMEF7, Prap1, Prdm11, Prdm14, Prdm2, Prdx3,
Prdx5, Prelid2, Prelid3a, Prickle1, Prickle2, Prickle4, Prkab2, Prkag3, Prkar1b, Prkcd, Prkch, Prkcsh, Pkd1, Prkd2, Prkdc, Rax, Prl, Prlh, Prlhr, Prmt6, Prmt7, Prnp, Prom1, Proser3, Prph2,
Prps1l1, Prps2, Prr15, Prr22, PRR23B, Prr35, Prrc1, Prrc2c, Prrt2, Prss2, Prss22, Prss27, Prss38, Prss56, Prx, Prxl2b, Psapl1, Psat1, Psma2, Psma5, Psmb2, Psmd9, Psme2, Psmf1, Pspn,
Ptch2, Ptf1a, Ptgds, Ptges2, Ptgfr, Ptgs1, Ptk2b, Ptk6, Ptma, Ptp4a1, Ptpmt1, Ptpn14, Ptpn23, Ptprcap, Ptprk, Ptpru, Pts, Pudp, Puf60, Pum3, Pus1, Pus3, PWWP4, Pxdn, Pygb,
Pyy, Qrfp, Qser1, R3hcc1, Rab11a, Rab13, Rab15, Rab33a, Rab3gap1, Rab40b, Rab42, Rab43, Rab5a, Rab6b, Rac2, Rad21, Rad23a, Ralb, Ralgps2, Ranbp1, Rap1gap, Raph1, Rarg, Rasd2, Rasgrf1,
Rasgrp1, Rassf1, Rassf3, RBAK-RBAKDN, Rbbp8nl, Rbfa, Rbm15, Rbm34, Rbm39, Rbmxl1, RBMY1D, Rbp3, Rcan1, Rcc2, Rcl1, Rdh16, Rec114, Recql4, Rell1, Rem1, Rere, Rergl, Retreg1, Rex1bd, Rexo2,
Rffl, Rfwd3, Rfx2, Rgmb, Rgn, Rgs17, Rhbdl1, Rhoa, Rhobtb2, Rhoq, Rimbp2, Rimklb, Rimoc1, Rims1, Rims4, Rin1, Rin2, Rinl, Riok1, Ripk2, Ripor1, Rlf, Rmi1, Rmp64, Rnase1,
Rnaseh2a, Rnaseh2c, RNASET2, Rnd2, Rnd3, Rnf112, Rnf123, Rnf138, Rnf144a, Rnf149, Rnf152, Rnf183, Rnf186, Rnf20, Rnf212, Rnf220, Rnf224, Rnf225, Rnf26, Rnf31, Snurf, Rnf41, Rnf7, Rnmt, Robo2,
Rock1, Rora, Ros1, Rp1l1, Rpap3, Rpia, Rpl11, Rpl15, Rpl23, Rpl26, Rpl29, Rpl35, Rpp21, Rpp25l, Rprm, Rprml, Rps14, Rps15a, Rps6ka1, Rps6kb2, Rps7, Rpusd4, Rrp12, Rrp1b, Rsph6a,
Rsph9, Rsrp1, Rtf2, Rtl1, Rtl8c, Rttn, Rwdd2a, Rwdd4a, Rxfp4, Ryr1, S100a6, S100a9, S100g, S1pr2, S1pr4, Saa4, Samd12, Sbf1, Sbf2, Sbk1, Sbno1, Sbspon, Scaf1, Scai, Scara5,
Scarb1, Scd1, Scfd2, Scg5, Scmh1, Scml4, Scrn1, Scrn2, Sct, Scyl2, Sdf2l1, Sdhb, Sdhc, Sdhd, Sec14l2, Sec16a, Sec23b, Sec24b, Sec61g, Sectm1b, Sel1l3, Selenoo, Selenop, Selplg, Sema3f,
Sema4b, Sema6b, Senp6, Sepsecs, Septin14, Septin2, SERPINA1, Serpina10, SERPINA3, SERPINB3, Serpinb6a, Serpinb9, Serpinf1, Serping1, Serpinh1, Setdb1, Sf3a2, Sfrp1, Sfrp2, Sfrp5, Sp5, Sgca, Sgpp2, Sgta, Sh2b1,
Sh2d1b1, Sh2d3c, Sh2d5, Sh2d6, Sh3bgrl3, Sh3bp1, Sh3bp5l, Sh3d19, Sh3tc1, Shank3, Shf, Shfl, Shisa4, Shox2, Siae, SIAH1, Sidt2, Sigirr, Siglec15, Sim2, Sir2l1, Sirpb1a, Ska3, Skap2, Skic3,
Slain2, Slamf7, Slamf9, Slc10a3, Slc10a4, Slc10a7, Slc11a1, Slc12a4, Slc12a7, Slc13a2, Slc16a12, Slc16a7, Slc17a4, Dda1, Slc22a12, Slc22a13, Slc22a3, Slc22a6, Slc22a7, Slc22a8, Slc23a3, Slc24a3, Slc25a15, Slc25a22, Slc25a23,
Slc25a39, Slc25a47, SLC25A52, Slc26a5, Slc26a9, Slc27a5, Slc29a3, Slc2a1, Slc2a5, Slc2a6, Slc32a1, Slc34a3, Slc35a3, Slc35a4, Slc35b3, Slc35c1, Slc35f2, Slc35f4, Slc35g2, Slc35h1, Slc36a3, Slc37a4, Slc38a1, Slc38a12, Slc38a7,
Slc39a11, Slc39a14, Slc39a5, Slc3a1, Slc45a1, Slc4a11, Slc5a10, SLC60A2, Slc66a1, Slc6a3, Slc6a4, Slc6a5, Slc7a10, Slc7a1, Slc7a6os, Slc7a7, Slc7a8, Slc9a3, Slc9a8, SLCO1A2, SLFN11, SLFN12L, Slit3, Slpi, Smad1,
Smap1, Smchd1, Smg9, Smim3, Smim35, Smim38, Smim39, Smim40, Smim44, Smim5, Smpd1, Smtn, Smyd2, Smyd3, Snai3, Snap29, Sncb, Sncg, Snd1, Sned1, Snip1, Snrpd2, Snx14, Snx20, Snx6,
Soat2, Socs4, Sorcs3, Sos1, Sost, Sox17, Spaca4, Spag1, Spam1, Spata20, Spata25, SPATA31A1, SPATA31F1, Spcs3, SPDYE21, Spem1, Spem2, Spib, SPIN2B, Spmap2, Spmip1, Spmip11, Spmip2, Spns1, Spocd1,
Spop, Sppl2c, Sprr3, Spryd3, Spsb1, Sptb, Sqstm1, Srf, Srgap2, Srms, Srp54a, Srpk2, Srpx, Srpx2, Srrm4, Srsf6, Sst, Sstr2, SSX4B, ST20-MTHFS, St6gal2, St6galnac3, St8sia1, St8sia6, Stambpl1,
Stap2, Stard6, Stard8, Stat3, Stat4, Stat5a, Stat5b, Steap2, Stk11, Stk16, Stk33, Stk39, Stmn1, Stn1, Stoml1, Stoml2, Stox1, Strip1, Stum, Stx1b, Stx4a, Stx5a, Suds3, Sugct, Sulf1,
SULT1C3, SULT1C4, Sult2a1, Sumo2, SUPT20HL2, Surf1, Surf2, Surf4, Surf6, Susd2, Susd5, Susd6, Suv39h2, Suz12, Swt1, Syap1, Sycp2, Sycp3, Syde1, Syngap1, Syngr3, Synpo, Syt10, Syt13, Taar5,
Tac4, Tacr2, Tacstd2, Taf1d, Taf6l, Taf8, Taf9, Tagap, Tagln2, Tank, Taok1, Tars1, Tas1r2, TAS2R10, TAS2R14, TAS2R40, Tbc1d14, Tbce, Tbx5, Tcea3, Tceal6, Tcerg1l, Tcf20, Tcf3, Tcf7l1,
TCL1B, TCP10L, Tcta, Tctn2, Tdrd5, Tdrkh, Tdrp, Tecpr2, Tecr, Tedc2, Telo2, Tent2, Terf2, Tert, Tesc, Tesmin, Tex101, Tex19.1, Tex2, Tex22, Tex26, Tex28, Tex30, Tex35, Tex44,
Tex46, Tfcp2, Tfcp2l1, Tfip11, Tgfb1, Tgfbr3, Tgm2, Thbs2, Them6, Themis2, Thg1l, Thop1, Thrb, Thrsp, Thy1, Tiam1, Timeless, Timm13, Timm22, Timm8b, Timp3, Tinagl1, Tirap, Tk1, Tk2,
Tlcd3b, Tll2, Tlr9, Tlx2, Tm4sf20, Tm9sf3, Tma16, Tmc6, Tmc8, Tmcc1, Tmem100, Tmem126b, Tmem134, Tmem151a, Tmem17, Tmem176a, Tmem176b, Tmem179b, Tmem183a, Tmem184b, Tmem190, Tmem200a, Tmem207, Tmem214, Tmem222,
Tmem235, Tmem256, Tmem258, Tmem41b, Tmem51, Tmem63c, Tmem69, Tmem86b, Tmem91, Tmem97, Tmprss9, Tmt1a, Tmt1b, Tmtc1, Tmtc2, Tmub1, Tnfaip2, Tnfaip3, TNFRSF10D, Tnfrsf12a, Tnfsf11, Tnfsf12, Tnk1, Tnks, Tnnc2,
Tnni2, Tnni3, Tnp1, Tom1l1, Tomm20l, Tomm40l, Tomm70a, Tonsl, Top2a, Top2b, Tor1a, Tox4, Tpd52, Tpd52l1, Tpm1, Tpm3, Tpmt, Tpsb2, Tradd, Traf3ip3, Trank1, Trappc10, Treh, Trim15, TRIM22,
Trim3, Trim36, Trim43b, Trim45, Trim5, TRIM6-TRIM34, Trip12, Trmo, Trmt10c, Trmt1l, Trmt2a, Trmu, Trnau1ap, Trnp1, Trp53rkb, Trpa1, Trpm1, Trpm5, Trpv4, Tsga10ip, Tsku, Tspan14, Tspan3, Tssk3, Ttbk2,
Ttc12, Ttc13, Ttc23l, Ttc34, Ttc39b, Ttc6, Ttc7, Ttc9c, Ttf2, Ttll2, Ttpa, Ttr, Ttyh3, Tuba4a, Tubb2a, Tubgcp2, Tubgcp6, Tufm, Twf2, Twist1, Txlng, Txndc2, Tyrp1, Ubap1l, Ube2l6,
Ube2z, Ube3a, Ube3b, Ubiad1, Ubl4a, Ubl5, Ubr1, Ubr7, Ubtfl1, Ubxn6, Ucma, Ucp1, Ucp3, Ugp2, Unc13d, Unc93b1, Ung, Uqcc1, Uqcr11, Usp11, Usp29, Usp32, Usp46, Ust, Uxt,
Vapb, Vasn, Vcf2, Vezt, Vgll2, Vma21, VN1R4, VN1R5, Vpreb3, Vps26a, Vps35l, Vps9d1, Vrk2, Vrk3, Vrtn, Vstm2b, Vta1, Vwa1, Vwa3a, Wars1, Wasl, Wbp2, Wdr1, Wdr20, Wdr25,
Wdr27, Wdr36, Wdr4, Wdr46, Wdr54, Wdr6, Wdr82, Wdr83os, Wdr89, Wee1, Wfdc1, Wfdc13, Wfikkn2, Wls, Wnt4, Wnt7b, Wwc1, Xab2, Xkr8, Xtbd1, Xxylt1, Xylb, Ybey, Ydjc, Yipf1,
Yjefn3, Yju2, Ythdf1, Zar1l, Zbed4, Zbtb14, Zbtb16, Zbtb47, Zbtb48, Zbtb7c, Zbtb8b, Zc3h3, Zc3h7a, Zc3hav1l, Zcchc10, Zfand2a, Zfand3, Zfp212, Zfp260, Zfp276, Zfp316, Zfp354a, Zfp365, Zfp414, Zfp422,
Zfp473, Zfp518b, Zfp551, Zfp575, Zfp593, Zfp62, Zfp641, Zfp672, Zfp74, Zfp775, Zfp787, Zfp82, Zfr2, Zfx, Zfyve28, ZG16B, Zhx3, Zmym3, Zmynd8, ZNF121, ZNF169, ZNF205, ZNF233, ZNF274, ZNF34,
ZNF395, ZNF429, ZNF449, ZNF469, ZNF561, ZNF566, ZNF570, ZNF597, ZNF724, ZNF747, ZNF780A, ZNF831, ZNF845, ZNF853, ZNF892, Znrf4, Zpbp2, Sp2, Zscan18, Zscan21, Zscan25, Zscan5b, Zyx
